Organism: Xenopus tropicalis
Source: Alliance of Genome Resources disease annotations
Evidence codes: IEA electronic annotation

Associated genes (2):
- daxx (death-associated protein 6): implicated via orthology, IEA based on DAXX (Hsa)
- nap1l1 (nucleosome assembly protein 1 like 1): marker via orthology, IEA based on NAP1L1 (Hsa)

Disease: appendiceal neoplasm
Tumors or cancer of the APPENDIX.
Identifier: DOID:11240
Synonyms: appendiceal neoplasms; appendix neoplasm; neoplasm of appendix
Parent terms: is a intestinal benign neoplasm; is a Cecal Neoplasms
